Methicillin-Resistant Staphylococcus Aureus Infection
Homo sapiens, Rat Genome Database disease ontology annotations

These are infections caused by a strain of Staphylococcus aureus that is non-susceptible to the action of the antibiotic methicillin. The mechanism of resistance usually involves modification of penicillin binding proteins

Identifier: DOID:9007315
Synonyms: infection by MRSA; Infection, MRSA; methicillin-resistant staphylococcus aureus infectious disease; MRSA bacteremia; MRSA bacteremias; MRSA infection
Parent terms: is a Staphylococcal Infections
Evidence codes: IAGP association of genotype and phenotype

Genes annotated directly (1):
- SREBF2 (sterol regulatory element binding transcription factor 2): IAGP from ClinVar
